hypertrophic cardiomyopathy 10
Saccharomyces cerevisiae S288C, Alliance of Genome Resources disease annotations

A familial hypertrophic cardiomyopathy that has material basis in mutation in the MYL2 gene.

Identifier: DOID:0110316
Synonyms: Cardiomyopathy, Hypertrophic, Mid-Left Ventricular Chamber Type, 2; CMH10; familial hypertrophic cardiomyopathy 10; FAMILIAL ISOLATED RESTRICTIVE CARDIOMYOPATHY
Parent terms: is a familial hypertrophic cardiomyopathy
Evidence codes: IEA electronic annotation

Associated genes (1):
- MLC2 (Mlc2p): implicated via orthology, IEA based on MYL2 (Hsa), Mlc2 (Dme)
